# GSK260205A

Organism: Homo sapiens
Source: Probes & Drugs

Targets (26):
- AKT1 (AKT serine/threonine kinase 1): inhibitor; biochemical pActivity 6.8
- CDC42BPG (CDC42 binding protein kinase gamma): inhibitor; biochemical pActivity 6.73
- PRKACA (protein kinase cAMP-activated catalytic subunit alpha): inhibitor; biochemical pActivity 5.83
- GAK (cyclin G associated kinase): inhibitor; biochemical pActivity 5.86
- PRKACB (protein kinase cAMP-activated catalytic subunit beta): inhibitor; biochemical pActivity 6.25
- LATS1 (large tumor suppressor kinase 1): inhibitor; biochemical pActivity 6.13
- CSNK1D (casein kinase 1 delta): inhibitor; biochemical pActivity 6.33
- NLK (nemo like kinase): inhibitor; biochemical pActivity 6.79
- MAPKAPK2 (MAPK activated protein kinase 2): inhibitor; biochemical pActivity 7.13
- CDC7 (cell division cycle 7): inhibitor; biochemical pActivity 6.15
- RPS6KA5 (ribosomal protein S6 kinase A5): biochemical pActivity 6.0
- PRKCD (protein kinase C delta): inhibitor; biochemical pActivity 5.93
- PRKD2 (protein kinase D2): inhibitor; biochemical pActivity 5.97
- BUB1 (BUB1 mitotic checkpoint serine/threonine kinase): inhibitor; biochemical pActivity 7.23
- PDGFRB (platelet derived growth factor receptor beta): inhibitor; biochemical pActivity 6.09
- AKT2 (AKT serine/threonine kinase 2): inhibitor; biochemical pActivity 6.47
- TNIK (TRAF2 and NCK interacting kinase): inhibitor; biochemical pActivity 6.02
- PRKD3 (protein kinase D3): inhibitor; biochemical pActivity 5.82
- PRKD1 (protein kinase D1): inhibitor; biochemical pActivity 5.87
- PKN3 (protein kinase N3): inhibitor; biochemical pActivity 8.96
- CSNK1E (casein kinase 1 epsilon): inhibitor; biochemical pActivity 6.15
- MAPK14 (mitogen-activated protein kinase 14): inhibitor; biochemical pActivity 6.32
- RPS6KA1 (ribosomal protein S6 kinase A1): biochemical pActivity 7.36
- RET (ret proto-oncogene): inhibitor; biochemical pActivity 7.0
- CIT (citron rho-interacting serine/threonine kinase): inhibitor; biochemical pActivity 5.79
- ACVR1B (activin A receptor type 1B): inhibitor; biochemical pActivity 6.12
